# epilepsy (part 2 of 2)

Organism: Rattus norvegicus
Source: Rat Genome Database disease ontology annotations
Further genes annotated only to more specific terms: 608
Evidence codes: IAGP association of genotype and phenotype; IDA direct assay; IEP expression pattern; IMP mutant phenotype; ISO sequence orthology; ISS sequence or structural similarity

A brain disease that is characterized by the occurrance of at least two unprovoked seizures resulting from a persistent epileptogenic abnormality of the brain that is able to spontaneously generate paroxysmal activity and typically manifested by sudden brief episodes of altered or diminished consciousness, involuntary movements, or convulsions.

Genes annotated directly, continued:
- Rasa2 (RAS p21 protein activator 2): ISO from ClinVar PMID:28492532
- Kcnb2: ISO from ClinVar PMID:25741868
- Actl6b (actin-like 6B): ISO from ClinVar PMID:25741868
- Hikeshi: ISO from ClinVar PMID:25741868
- Mocs1: ISO from ClinVar PMID:11891227
- Syn1: ISO from ClinVar PMID:25741868
- Pdha1: ISO from ClinVar PMID:25741868
- Dlat: ISO from ClinVar PMID:28492532
- Col5a2: ISO from ClinVar PMID:25741868
- Ighmbp2: ISO from ClinVar PMID:25741868
- Myh3: ISO from ClinVar PMID:25741868
- Slc39a13: ISO from ClinVar PMID:28492532
- Adarb1: ISO PMID:10894545
- Hcn1: ISO from CTD PMID:12890777; ISO from ClinVar PMID:25741868
- Cdc42: ISO from ClinVar PMID:25741868
- Setbp1: ISO from ClinVar PMID:25741868
- Cc2d1a: ISO from ClinVar PMID:25741868
- Gabrb2 (gamma-aminobutyric acid type A receptor subunit beta 2): ISO from ClinVar PMID:25741868; ISO from CTD PMID:29942082
- Asl: ISO from ClinVar PMID:11747432
- Alg2: ISO from ClinVar PMID:25741868
- Kcnc2: ISO from ClinVar PMID:25741868 | susceptibility, ISO PMID:11124984
- Myh14: ISO from ClinVar PMID:25741868
- Slc25a22 (solute carrier family 25 member 22): ISO from ClinVar PMID:18414213; ISO from ClinVar PMID:28492532
- Slc39a8: ISO from ClinVar PMID:25741868
- Npy: ISO from CTD PMID:20064661
- Cltc: ISO from ClinVar PMID:25741868
- Rac3: ISO from ClinVar PMID:25741868
- Nars2: ISO from ClinVar PMID:25741868
- Rnu6atac: ISO from ClinVar PMID:25741868
- Rela: treatment, IEP PMID:28303499
- Lztr1: ISO from ClinVar PMID:25741868
- Kcnd1: ISO from ClinVar PMID:25741868
- Dnm1: ISO from ClinVar PMID:25262651; ISO from CTD PMID:29942082
- Prrt2: ISO from ClinVar PMID:11179027
- Scn1a: ISO from ClinVar PMID:10521305; ISO from ClinVar PMID:10742094; ISO from ClinVar PMID:11254444; 1 more
- Cldn5 (claudin 5): ISO from ClinVar PMID:25741868
- Dhx16: ISO from ClinVar PMID:37664979
- Kmt2a: ISO from ClinVar PMID:25741868
- Cacna1d: ISO from ClinVar PMID:25741868; ISO from ClinVar PMID:28492532
- Foxp1: ISO from ClinVar PMID:25741868
- Chd5: ISO from ClinVar PMID:25741868
- Bcl2l2: IEP PMID:11403928
- Myt1l: ISO from ClinVar PMID:25741868
- Ap4m1: ISO from ClinVar PMID:24700674
- Nprl2: ISO from ClinVar PMID:25741868
- Tp53rka: ISO from ClinVar PMID:25741868
- Tecpr2: ISO from ClinVar PMID:25741868
- Dpp6: ISO from ClinVar PMID:25741868
- Ash1l: ISO from ClinVar; ISO from ClinVar PMID:25741868
- Tcf4 (transcription factor 4): ISO from ClinVar PMID:24126932
- Scn2a: ISO from ClinVar PMID:12620097; ISO from CTD PMID:16464983
- Tbr1: ISO from ClinVar PMID:25741868
- Unc50: ISO from ClinVar PMID:25741868
- Cr2: ISO from ClinVar PMID:28492532
- Kirrel2: ISO from ClinVar PMID:25741868
- Fto: ISO from ClinVar PMID:28492532
- Plec: ISO from ClinVar PMID:25741868
- Slc19a3: ISO from ClinVar PMID:25741868
- Nf2: IEP PMID:16468657; ISO from ClinVar PMID:12566519
- Cnot9: ISO from ClinVar PMID:25741868
- Abcc8 (ATP binding cassette subfamily C member 8): IEP PMID:18021373; ISO from ClinVar PMID:25741868
- Cnksr2: ISO from ClinVar PMID:25741868
- Scn1b: ISO from ClinVar PMID:11254444; ISO from ClinVar PMID:15671291; ISO from ClinVar PMID:19710327
- Fezf2: ISO from ClinVar PMID:25741868
- Cars2: ISO from ClinVar PMID:25741868
- Bbs7 (Bardet-Biedl syndrome 7): ISO from ClinVar PMID:25741868
- Gfm2: ISO from ClinVar PMID:28492532
- Lias: ISO from ClinVar PMID:25741868
- Scnn1b: ISO from ClinVar PMID:25741868
- Map2k2: ISO from ClinVar PMID:22753777
- Mapk10: ISO from ClinVar PMID:25741868
- Cbl: ISO from ClinVar PMID:25741868
- Atp1a2: ISO from ClinVar PMID:15159495
- Tbx1: ISO from ClinVar PMID:26467025; ISO PMID:32110744
- Cic: ISO from ClinVar; ISO from ClinVar PMID:25741868
- Abi2: ISO from ClinVar PMID:25741868
- Stxbp1: ISO from ClinVar PMID:18414213; ISO from ClinVar PMID:18469812; ISO from CTD PMID:29942082
- Piga: ISO from ClinVar PMID:25741868
- Spart: ISO from ClinVar PMID:18413476
- Tnf: IEP PMID:28303499
- Ngly1: ISO from ClinVar PMID:16199547
- Il21r (interleukin 21 receptor): ISO from ClinVar PMID:22235133
- Nipa2: ISO from ClinVar PMID:22367439
- Rab11fip3: ISO from ClinVar PMID:24463883
- Rhobtb2: ISO from ClinVar PMID:18298893
- Bcs1l: ISO from ClinVar PMID:25741868
- Mtr: ISO from ClinVar PMID:12068375
- Lyst: ISO from ClinVar PMID:25741868
- Alx4: ISO from ClinVar PMID:19692347
- Utp20: ISO from ClinVar PMID:25741868
- Col4a2 (collagen type IV alpha 2 chain): ISO from ClinVar PMID:33912663
- Rft1: ISO from ClinVar PMID:25741868
- Foxred1: ISO from ClinVar PMID:20818383
- Gfap: ISO from ClinVar PMID:11138011; ISO from CTD PMID:21177194
- Vars1: ISO from ClinVar PMID:25741868
- Ndufs1: ISO from ClinVar PMID:25741868
- Ivd: ISO from ClinVar PMID:16602101
- Mlc1: ISO from ClinVar PMID:25741868
- Grid2: ISO from ClinVar PMID:25741868
- Rars1: ISO from ClinVar PMID:24777941
- Umps: ISO from ClinVar PMID:25741868
- Scn3a: ISO from ClinVar PMID:18242854
- Ap2m1: ISO from ClinVar PMID:25741868
- Ercc2: ISO from ClinVar PMID:11335038
- Clcn1: ISO from ClinVar PMID:23152584
- Champ1: ISO from ClinVar PMID:25741868
- Nhej1: ISO from ClinVar PMID:28492532
- Cplane1: ISO from ClinVar PMID:25741868
- Gatm: ISO from ClinVar PMID:25741868
- Depdc5: ISO from ClinVar PMID:10825362; ISO from ClinVar PMID:14510823; ISO from ClinVar PMID:23542697
- Trappc12: ISO from ClinVar PMID:25741868
- Kmt2c: ISO from ClinVar PMID:25741868
- Ugp2: ISO from ClinVar PMID:25741868
- Zeb2: ISO from ClinVar PMID:25741868
- Chrna4: ISO from ClinVar PMID:10563623; ISO from ClinVar PMID:25741868
- Macf1: ISO from ClinVar PMID:25741868
- Urb2: ISO from ClinVar PMID:25741868
- Gmppb (GDP-mannose pyrophosphorylase B): ISO from ClinVar PMID:23768512
- Trpm6: ISO from ClinVar PMID:25741868
- Zfp335: ISO from ClinVar PMID:25741868
- Chrm2: ISO from CTD PMID:18333967
- Trrap (transformation/transcription domain-associated protein): ISO from ClinVar PMID:25741868
- Coa8: ISO from ClinVar PMID:25175347
- Acox1: ISO from ClinVar PMID:25741868
- Ppp3ca: ISO from ClinVar PMID:25741868
- Fos: IEP PMID:25466986; ISO from CTD PMID:15973680 | treatment, IEP PMID:29478811; IEP PMID:37598353
- Glra1: ISO from ClinVar PMID:11389164
- Kdm4b: ISO from ClinVar PMID:33232677
- Dmap1: ISO from ClinVar PMID:25741868
- mt-Cytb: ISO from ClinVar PMID:28027978
- Rere (arginine-glutamic acid dipeptide repeats): ISO from ClinVar PMID:25741868
- Kcnb1: ISO from ClinVar PMID:1881453 | disease progression, ISO PMID:24494598 | susceptibility, ISO PMID:32954514
- Plp1: IAGP PMID:2479544; IAGP PMID:434110
- Slc1a1: ISO from CTD PMID:12151515
- Mybpc3: ISO from ClinVar PMID:12788380
- Oprm1: ISO from CTD PMID:2415332
- Ntrk2: ISO from ClinVar; ISO PMID:20445044; ISO from ClinVar PMID:25741868 | treatment, IDA PMID:29408225
- Hoga1: ISO from ClinVar PMID:25741868
- Bmp4: IEP PMID:17286956
- Kctd3: ISO from ClinVar PMID:25741868
- Tcf20: ISO from ClinVar PMID:25741868
- Arf3: ISO from ClinVar PMID:25741868
- Prokr2: ISO from ClinVar PMID:17054399; ISO from ClinVar PMID:20022991
- Arhgef9: ISO from ClinVar PMID:25741868
- Pex6: ISO from ClinVar PMID:15542397
- Gapdh: IEP PMID:30143487
- Telo2: ISO from ClinVar PMID:28492532
- Selenow: ISO from CTD PMID:19499324
- Sptbn1: ISO from ClinVar PMID:25741868
- Phactr1: ISO from ClinVar PMID:25741868
- Gabra1: ISO from ClinVar PMID:16530959; ISO from ClinVar PMID:24623842
- Il1b: IEP PMID:28303499
- Wdr37: ISO from ClinVar; ISO from ClinVar PMID:25741868
- L2hgdh: ISO from CTD PMID:15385440; ISO from ClinVar PMID:16134148
- Dll1: ISO from ClinVar PMID:25741868
- Adamts1: IEP PMID:12379262
- Ap4e1: ISO from ClinVar PMID:25167861; ISO from ClinVar PMID:25741868
- Ep300: ISO from ClinVar PMID:25741868
- Puf60 (poly-U binding splicing factor 60): ISO from ClinVar PMID:25741868
- Trpv4: ISO from ClinVar PMID:15152081
- Akt1: ISO from CTD PMID:20064661
- Col9a1: ISO from ClinVar PMID:28492532
- Rtn4ip1: ISO from ClinVar PMID:28492532
- Bdkrb1: IDA PMID:12746865
- Deaf1: ISO from ClinVar PMID:25741868
- Cntn2 (contactin 2): ISO from ClinVar PMID:17576681
- Synj1: ISO from ClinVar PMID:28492532
- Kdm5b: ISO from ClinVar PMID:25741868
- Acads: ISO from ClinVar PMID:14506246
- Reln: ISO from ClinVar PMID:25741868; ISO from ClinVar PMID:28492532
- Mast3 (microtubule associated serine/threonine kinase 3): ISO from ClinVar PMID:25741868
- Col12a1: ISO from ClinVar PMID:16199547
- Letm1: ISO from ClinVar PMID:25741868
- Stx1b: ISO from ClinVar PMID:18691641; ISO from CTD PMID:25362483
- mt-Nd4: ISO from ClinVar PMID:25741868
- Sema6b: ISO from ClinVar PMID:25741868
- Acat1: ISO from ClinVar PMID:25741868
- Lgi1: IMP PMID:22589250; ISO from ClinVar PMID:11810107; ISO from ClinVar PMID:21504429
- Aire: ISO from ClinVar PMID:18682433
- Adk (adenosine kinase): ISO from ClinVar PMID:25741868
- Tars2: ISO from ClinVar PMID:25741868
- Dmd: ISO from ClinVar PMID:25741868
- Scn8a: ISO from ClinVar PMID:18414213; ISO from CTD PMID:23708187; ISO from ClinVar PMID:25741868; 1 more
- Sdhd: ISO from ClinVar PMID:25741868
- Ube2a: ISO from ClinVar PMID:25741868
- Mapk8ip3: ISO from ClinVar PMID:25741868
- Hexb: ISO from ClinVar PMID:25741868
- Mapt (microtubule-associated protein tau): treatment, IDA PMID:28595035
- Kif2a: ISO from ClinVar PMID:25741868
- Sec24d: ISO from ClinVar PMID:25741868
- Kcnk2: susceptibility, ISO PMID:15175651
- Foxg1: ISO from ClinVar PMID:19564653; ISO from CTD PMID:29942082
- Phkg2: ISO from ClinVar PMID:25741868
- Ripk1: ameliorates, IMP PMID:32308116
- Prmt7: ISO from ClinVar PMID:25741868
- Prickle1: ISO from ClinVar PMID:18414213; ISO from ClinVar PMID:25741868
- Wfs1: ISO from ClinVar PMID:12955714
- Ahi1: ISO from ClinVar PMID:15322546
- Cdk11b: ISO from ClinVar PMID:25741868
- Uba2: ISO from ClinVar PMID:25741868
- Aif1 (allograft inflammatory factor 1): IEP PMID:16635480
- Pten: ISO PMID:11726926; ISO from ClinVar PMID:17167516
- Camk2a: ISO from ClinVar PMID:25741868
- Slc22a5: ISO from ClinVar PMID:11001791
- Chrna7: ISO from ClinVar PMID:20506139
- Pdyn: IEP PMID:7898641; IEP PMID:8528458
- Gnaq: ISO from ClinVar PMID:23656586
- Npy2r (neuropeptide Y receptor Y2): ISO from CTD PMID:8868293
- Cpap: ISO from ClinVar PMID:15793586
- Pomt1: ISO from ClinVar PMID:25741868
- Txnrd1: ISO from CTD PMID:19499324
- Fcsk: ISO from ClinVar PMID:25741868
- Ogt (O-linked N-acetylglucosamine (GlcNAc) transferase): ISO from ClinVar PMID:25741868
- Oprd1 (opioid receptor, delta 1): ISO from CTD PMID:2415332
- Adipoq: ISO PMID:21976521
- Hexa: ISO from ClinVar PMID:10083731
- mt-Co2: ISO from ClinVar PMID:11579424
- Suclg2: ISO from ClinVar PMID:28492532
- Ass1: ISO from ClinVar PMID:12815590
- Lmbrd1 (LMBR1 domain containing 1): ISO from ClinVar PMID:25047945
- Psph: ISO from ClinVar; ISO from ClinVar PMID:14673469
- Arsa: ISO from ClinVar PMID:11777924
- Pah: ISO from ClinVar PMID:10394930
- Spg11: ISO from ClinVar PMID:25741868
- Fgfr3: ISO from ClinVar PMID:10053006; ISO from ClinVar PMID:10094188
- Pafah1b1: ISO from ClinVar PMID:10441340
- Mfsd8: ISO from ClinVar PMID:25741868
- Kcnq1: ISO from ClinVar PMID:10090529
- Cdh1: ISO from ClinVar PMID:25186627
- Prdm16: ISO from ClinVar PMID:28492532
- Ube3b: ISO from ClinVar PMID:23687348
- Polg: ISO from ClinVar PMID:11431686; ISO from ClinVar PMID:15181170; ISO PMID:18238797; 4 more
- P2rx4: ISO from CTD PMID:12941474
- Kif11 (kinesin family member 11): ISO from ClinVar PMID:25741868
- Zfp469: ISO from ClinVar PMID:25741868
- Tbx2: ISO from ClinVar PMID:25741868
- Slc5a6: ISO from ClinVar PMID:25741868
- Tusc3: ISO from ClinVar PMID:25741868
- Cilk1: ISO from ClinVar PMID:25741868
- Tsc2: ISO from ClinVar PMID:10205261; ISO from CTD PMID:21062901
- Gria3: ISO from ClinVar PMID:20716669
- Mark2: ISO from ClinVar PMID:25741868
- Sirt1: IEP PMID:23644113
- Spop (speckle type BTB/POZ protein): ISO from ClinVar PMID:25741868
- Osgep: ISO from ClinVar PMID:25741868
- Grn: ISO from ClinVar PMID:16862116
- Pot1: ISO from ClinVar PMID:24686849
- Slc18a2: ISO from ClinVar PMID:25741868
- Ryr1: ISO from ClinVar PMID:11575529
- Phgdh: ISO from ClinVar PMID:14645240
- Med17: ISO from ClinVar PMID:25741868
- Col6a2: ISO from ClinVar PMID:17886299
- Map2k1: ISO from ClinVar PMID:25741868
- Tnk2: ISO from ClinVar PMID:23686771
- Gfer: ISO from ClinVar PMID:25741868; ISO from ClinVar PMID:28492532
- Slc1a2: ISO from CTD PMID:19853022
- Myo15a: ISO from ClinVar PMID:17546645
- F5: ISO from ClinVar PMID:25741868
- Iqsec2 (IQ motif and Sec7 domain ArfGEF 2): ISO from ClinVar PMID:21686261; ISO from CTD PMID:29942082
- Glb1: ISO from ClinVar PMID:16314480
- Mipep: ISO from ClinVar PMID:25741868
- Jmjd1c: ISO from ClinVar PMID:28492532
- Slc30a9: ISO from ClinVar PMID:25741868
- Ralgapa1: ISO from ClinVar PMID:24768767
- Daam1: ISO from ClinVar PMID:25741868
- Ndufaf7: ISO from ClinVar PMID:25741868
- Kif1a: ISO from ClinVar PMID:25265257; ISO from ClinVar PMID:25741868
- Tubb4a: ISO from ClinVar PMID:22791712
- Scn11a: ISO from ClinVar PMID:25741868
- Ier3ip1-ps1: ISO from ClinVar PMID:25741868
- Adcy5: ISO from ClinVar PMID:28492532
- Ap4s1: ISO from ClinVar PMID:16199547
- Wdr45: ISO from ClinVar PMID:23176820; ISO from CTD PMID:29942082
- Erbb4: IEP PMID:28350885; ISO from ClinVar
- Pcdh19: ISO from CTD PMID:18469813; ISO from ClinVar PMID:19214208
- Arv1: ISO from ClinVar PMID:25741868
- Aldh5a1: ISO from ClinVar PMID:11243727; ISS from MouseDO
- Atp6v1a: ISO from ClinVar PMID:25741868
- Necap1: ISO from ClinVar PMID:25741868
- Atp9a: ISO from ClinVar PMID:25741868
- Ophn1: ISO from ClinVar PMID:25741868
- Slc6a1: IEP PMID:12196583; ISO from ClinVar PMID:22495306; ISO from ClinVar PMID:25741868; 1 more
- Btd: ISO from ClinVar PMID:10206677
- Hcfc1: ISO from ClinVar PMID:24011988
- Nrxn1: ISO from ClinVar PMID:25741868
- Mtfmt: ISO from ClinVar PMID:21907147
- Sim1 (SIM bHLH transcription factor 1): ISO from ClinVar PMID:25741868
- Vars2: ISO from ClinVar PMID:12345
- Gcdh: ISO from ClinVar PMID:25741868
- Abat: IDA PMID:21935729; IDA PMID:2753001 | treatment, IMP PMID:20109543
- Pkd1: ISO from ClinVar PMID:22508176
- Pcgf2: ISO from ClinVar PMID:25533962
- Ptpn23: ISO from ClinVar PMID:28492532
- Wnk3: ISO from ClinVar PMID:25741868
- Adra2a: ISO from CTD PMID:17341653
- Glrb: ISO from ClinVar PMID:25741868
- Sacs: ISO from ClinVar PMID:18465152
- Casp8: treatment, IMP PMID:11493022
- Actb: ISO from ClinVar PMID:25741868
- Sin3a: ISO from ClinVar PMID:17576681
- Gys1: ISO from ClinVar PMID:28492532
- Nphp1: ISO from ClinVar PMID:16199547
- Sptan1: ISO from ClinVar PMID:18414213; ISO from ClinVar PMID:25741868
- Braf: ISO from ClinVar PMID:11313766; ISO from ClinVar PMID:15035987
- Grin1: ISO from ClinVar PMID:24088041
- Crat: ISO from ClinVar PMID:28492532
- Pawr (pro-apoptotic WT1 regulator): IEP PMID:10349840
- Coq4: ISO from ClinVar PMID:25658047
- Epg5: ISO from ClinVar PMID:25741868
- Fam177a1 (family with sequence similarity 177, member A1): ISO from ClinVar PMID:25741868
- Mtor: ISO from ClinVar PMID:23636326; ISO from ClinVar PMID:27830187
- Lgi2: ISO from OMIA PMID:17552452
- Atp8a2: ISO from ClinVar PMID:28492532
- Adsl (adenylosuccinate lyase): ISO from ClinVar PMID:12368987
- Eif2b1: ISO from ClinVar; ISO from ClinVar PMID:25741868
- Ppia: IDA PMID:20626060
- Fosb (FosB proto-oncogene, AP-1 transcription factor subunit): ISO from CTD PMID:16391389
- Otogl: ISO from ClinVar PMID:25741868
- Irf2bpl: ISO from ClinVar PMID:25741868
- Akt3: ISO from ClinVar PMID:25741868
- Itpr1: ISO PMID:10426189; ISO from ClinVar PMID:10664581
- Pkp2 (plakophilin 2): ISO from ClinVar PMID:15489853
- Diaph1: ISO from ClinVar; ISO from ClinVar PMID:24781755
- Gjb2: ISO from ClinVar PMID:10204859
- Ube3a: ISO from ClinVar PMID:11748306; ISO from CTD PMID:15878204
- Phip: ISO from ClinVar PMID:25741868
- Kif5b: ISO from ClinVar PMID:25741868
- Pnpt1: ISO from ClinVar PMID:24088041
- Kansl1: ISO from ClinVar PMID:24056718
- Arid1b: ISO from ClinVar PMID:15057123; ISO from ClinVar PMID:17576681; ISO from CTD PMID:29942082
- Chl1: ISO from ClinVar PMID:25741868
- Tsc1: ISO from ClinVar PMID:10227394; ISO from CTD PMID:12112044
- Nr1i2: treatment, IEP PMID:28303499
- Kcnj11: IEP PMID:18021373
- Lamc3: ISO from ClinVar PMID:25741868; ISO from ClinVar PMID:28492532
- Ric1: ISO from ClinVar PMID:25741868
- Kptn (kaptin (actin binding protein)): ISO from ClinVar PMID:24239382
- Chd8: ISO from ClinVar PMID:22495309
- Bdkrb2: IDA PMID:12746865
- Kdm3b: ISO from ClinVar PMID:25741868
- Hnrnpu: ISO from ClinVar PMID:22678713; ISO from CTD PMID:29942082
- Col2a1 (collagen type II alpha 1 chain): ISO from ClinVar PMID:17078022
- Kidins220: ISO from ClinVar PMID:25741868
- Vldlr: ISO from ClinVar PMID:25741868
- Pura: ISO from ClinVar PMID:25439098; ISO from CTD PMID:29942082
- Lama2: ISO from ClinVar PMID:18700894
- Bdnf: ISO from CTD PMID:15282290
- Eml1<tish>: IAGP PMID:9236234
- Il23r: ISO from ClinVar PMID:28492532
- Cog4: ISO from ClinVar PMID:19494034
- Pprc1: ISO from ClinVar PMID:25741868
- Pmm2: ISO from ClinVar PMID:10386614
- Gabra5 (gamma-aminobutyric acid type A receptor subunit alpha 5): ISO from ClinVar PMID:25741868
- Cask: ISO from ClinVar PMID:18414213
- Otc: ISO from ClinVar PMID:10799432
- Zmynd11: ISO from ClinVar PMID:22542183
- Kcnh5 (potassium voltage-gated channel subfamily H member 5): ISO from ClinVar PMID:28492532
- Eml1 (EMAP like 1): IAGP PMID:9236234
- Qars1: ISO from ClinVar PMID:24656866
- Lgi1<m1Kyo>: IMP PMID:22589250
- Agrn: ISO from ClinVar PMID:25741868
- Kcnd3 (potassium voltage-gated channel subfamily D member 3): ISO from ClinVar PMID:25741868
- Gli2: ISO from ClinVar PMID:25741868
- Gk: ISO from ClinVar PMID:25741868
- Nsd1: ISO from ClinVar PMID:12464997
- Naxd: ISO from ClinVar PMID:25741868
- Tpp1: ISO from ClinVar PMID:10330339; ISO from ClinVar PMID:25741868
- Col1a2: ISO from ClinVar PMID:11288717
- Dhx30: ISO from ClinVar PMID:25741868
- Atp7a: ISO from ClinVar PMID:18414213
- Folr1: ISO from CTD PMID:19732866
- Apc2: ISO from ClinVar PMID:28492532
- Slc12a2: ISO from CTD PMID:18550034; ISO from ClinVar PMID:25741868
- Kcnj10: ISO from ClinVar PMID:19289823; ISO from ClinVar PMID:21458570; ISO from ClinVar PMID:24378235
- Atp5po: ISO from ClinVar PMID:25741868
- Dennd5a: ISO from ClinVar PMID:28492532
- Tubb2b: ISO from ClinVar PMID:18414213
- Lrp2 (LDL receptor related protein 2): ISO from ClinVar PMID:24406863
- Setd1b: ISO from ClinVar PMID:25741868
- Prss21: ISO from ClinVar PMID:28492532
- Wac: ISO from ClinVar PMID:23033978
- Fbxl4: ISO from ClinVar PMID:25741868
- Nusap1: ISO from ClinVar PMID:25741868
- Clcn2: ISO from ClinVar PMID:17762171
- Donson: ISO from ClinVar PMID:25741868
- Trappc9: ISO from ClinVar PMID:2000476
- Idh2: ISO from ClinVar PMID:20171147
- Slc25a46: ISO from ClinVar PMID:25741868
- Vps4a: ISO from ClinVar PMID:25741868
- Tlk2: ISO from ClinVar PMID:28492532
- Raf1: ISO from ClinVar PMID:28492532
- Trio: ISO from ClinVar PMID:25741868
- Pdcd10: ISO from ClinVar PMID:24689081
- Slc1a3: ISO from CTD PMID:19853022
- Pigt: ISO from ClinVar PMID:25741868
- Notch3: ISO from ClinVar PMID:10371548; ISO from ClinVar PMID:26467025
- Ptchd1: ISO from ClinVar PMID:25741868
- Cit<fhJjlo>: IAGP PMID:10219263
- Cdkl5: ISO from ClinVar PMID:15689447; ISO from CTD PMID:29942082
- Acp5: ISO from ClinVar PMID:28492532
- Mvk (mevalonate kinase): ISO from ClinVar PMID:20194276
- Pnkp: ISO from ClinVar PMID:10446192
- Pdhx: ISO from ClinVar PMID:28492532
- Bmpr2: ISO from ClinVar PMID:18321866
- Hbb-b1 (hemoglobin, beta adult major chain): ISO from ClinVar PMID:11830454
- Gba1: ISO from ClinVar PMID:10079102
- Aldh4a1: ISO from ClinVar PMID:25741868
- Kcnq2: ISO from ClinVar PMID:11690625; ISO from CTD PMID:16464983
- Ubr5: ISO from ClinVar PMID:23029623
- Tbx19: ISO from ClinVar PMID:25741868
- Tspear: ISO from ClinVar PMID:24033266
- Prx: ISO from ClinVar PMID:28492532
- Shank1: ISO from ClinVar PMID:28492532
- Hibch: ISO from ClinVar PMID:17160907
- Aco2: ISO from ClinVar PMID:25741868
- Ctdp1: ISO from ClinVar PMID:25741868
- Fahd1: ISO from ClinVar PMID:28492532
- Notch1: ISO from ClinVar PMID:25741868
- Atp7b: ISO from ClinVar PMID:10453196
- Abcb1a (ATP binding cassette subfamily B member 1A): ISO PMID:12686700; ISO from CTD PMID:19570321 | treatment, IEP PMID:28303499
- Far1: ISO from ClinVar PMID:25741868
- Ifih1: ISO from ClinVar PMID:25741868
- Nubpl: ISO from ClinVar PMID:25741868
- Kat6b: ISO from ClinVar PMID:22077973
- Sars2: ISO from ClinVar PMID:25741868
- Kcnj1: ISO from ClinVar PMID:10611379
- Atpaf2: ISO from ClinVar PMID:16199547
- Cacna1h: ISO from ClinVar PMID:15048902
- Aaas: ISO from ClinVar PMID:11159947
- Cdh8: ISO from ClinVar PMID:25741868
- Ccdc78: ISO from ClinVar PMID:28492532
- Bche: ISO PMID:7634486
- Ppfibp1: ISO from ClinVar PMID:25741868
- Gpsm2: ISO from ClinVar PMID:22578326
- Mafb: ISO from ClinVar PMID:22387013
- Scarb2: ISO from ClinVar PMID:25741868
- Robo1: ISO from ClinVar PMID:25741868
- Rars2: ISO from ClinVar PMID:24047924
- Nipbl: ISO from ClinVar PMID:15146185
- Frrs1l: ISO from ClinVar PMID:23056405
- Aldh3a2: ISO from ClinVar PMID:10577908
- Msh2: ISO from ClinVar PMID:25741868
- Pnkd (PNKD metallo-beta-lactamase domain containing): ISO from ClinVar PMID:28492532
- Vamp2: ISO from ClinVar PMID:25741868
- Dlg3: ISO from ClinVar PMID:25741868
- Pik3ca: ISO from ClinVar PMID:15016963
- Zbtb47: ISO from ClinVar PMID:25741868
- Myh9: ISO from ClinVar PMID:25741868
- Cln3: ISO from ClinVar PMID:25741868
- Trps1: ISO from ClinVar PMID:11112658
- Drd2: ISO from ClinVar PMID:25741868
- Pnpo: ISO from ClinVar PMID:15772097
- Lmf1: ISO from ClinVar PMID:28492532
- Grm7: ISO from ClinVar PMID:25741868
- Fars2: ISO from ClinVar PMID:25741868
- Dyrk1a: ISO from ClinVar PMID:18414213; ISO from CTD PMID:29942082
- Tsen54: ISO from ClinVar PMID:15109492
- Coro1a: ISO from ClinVar PMID:28492532
- Arx: ISO from ClinVar PMID:14722918
- Slc4a10: ISO from CTD PMID:18165320
- Tyr: ISO from ClinVar PMID:16907708
- Rorb: ISO from ClinVar PMID:25741868
- Cog6 (component of oligomeric golgi complex 6): ISO from ClinVar PMID:26260076
- Syt2: ISO from ClinVar PMID:25192047
- Adgrg1: ISO from ClinVar PMID:15044805
- Rnu5b1: ISO from ClinVar PMID:25741868
- Slc6a8 (solute carrier family 6 member 8): ISO from ClinVar PMID:16199547
- Rnaseh2b: ISO from ClinVar PMID:16845400
- Cntnap2<em1Sage>: IMP PMID:28364455
- Slco1a5: ISO from CTD PMID:19570321
- Phf21a: ISO from ClinVar PMID:25741868

Genes annotated directly: ISO from ClinVar (153):
Aff2, Vrk2, Kcnd2, Ctnnd2, Unc13a, Kif22, Ubn2, Pik3ap1, Hmgb1, Chd1, Rfx6, Manba, Sms, Dhx58, Mast4, Abcc9, Ahdc1, Cntn4, Prickle2, Kifbp, Syt12, Topors, Nrxn3, Ice2, Ubr4,
Pdzd7, Dlg2, Satb1, Adcy2, Basp1, Htr2c, Myo5a, Sema5a, Dnhd1, Adar, Cntn5, Tbce, Myo6, Gopc, Prps1, Fasn, Slc9a1, Ggcx, Fabp7, Slc1a4, Aars2, Wasf1, Zfp292, Ints1, Tspoap1,
Kmt2b, Elp2, Cdk16, Borcs5, Kcnk3, Tmem203, Unc13b, Sh2d1a, Set, Myh15, Smarcb1, Stt3a, Taf1, Cdc42bpb, Il1rapl1, Ikzf1, Son, Porcn, Bcorl1, Myo9a, Lingo1, Pc, Samd9, Ank2, Fbxo28,
Chd3, Hmgcs2, Comt, Nemf, Baz2b, Gabbr2, Rph3a, Tubb2a, Cdk13, Bod1, Abca13, Sirt5, Lgals5, Tanc2, Brpf1, Plxna1, Tmem63b, Disp1, Vgll2, Tfe3, Paxx, Adra2b, Gabre, Hecw2, Zfp711,
Tmlhe, Mdga2, Slc45a1, Galc, Kcnh2, Kcnt2, Syncrip, Brsk2, Dnah7, Srrm2, Matr3, Csmd1, mt-Atp6, Zbtb18, Dip2b, Nars1, Nlgn3, Stpg3, Srebf2, Mid1, Nlgn2, Lamc1, Susd2, Shoc2, Prr12,
Atp10b, Nsd2, G6pc1, Herc2, Snf8, Fgfr1, Arfgef2, Cdh4, Calhm6, Fam184a, Pigl, Tti2, Med13, Naa15, Ctnnb1, Hsf2, Jarid2, Atxn2, Mfn1, Nckap1, Slc6a2, Scn7a, Kcnn2, Map2, Calhm4,
Bfsp2, Cep85l, Muc4

Genes annotated directly: ISS from MouseDO (4):
C1qa Cdyl Scamp5 Syn2

Identifier: DOID:1826
Synonyms: aura; auras; awakening epilepsy; convulsions; cryptogenic epilepsies; cryptogenic epilepsy
Parent terms: is a brain disease
Child terms with annotated genes: Borjeson-Forssman-Lehmann syndrome (1); electroclinical syndrome (462); Baraitser-Winter syndrome (2); salt and pepper syndrome (7); Pitt-Hopkins syndrome (4); MEHMO syndrome (1); syndromic X-linked intellectual disability Hedera type (2); Christianson syndrome (9); autosomal dominant intellectual developmental disorder 60 with seizures (2); neurodevelopmental disorder with hypotonia, stereotypic hand movements, and impaired language (2); stress-induced childhood-onset neurodegeneration with variable ataxia and seizures (1); neurodevelopmental disorder with language delay and seizures (1); polyhydramnios, megalencephaly, and symptomatic epilepsy (1); neurodevelopmental disorder with hypotonia and speech delay (1); neurodevelopmental disorder with hypotonia, language delay, and skeletal defects with or without seizures (2); Halperin-Birk syndrome (1); neurodevelopmental disorder with seizures and gingival overgrowth (1); neurodevelopmental disorder with seizures, hypotonia, and variable spasticity (1); cerebellar atrophy, developmental delay, and seizures (1); cerebellar atrophy with seizures and variable developmental delay (2); neurodevelopmental disorder with ataxia and brain abnormalities (1); neurodevelopmental disorder with seizures and joint laxity (1); microcephaly, epilepsy, and diabetes syndrome (3); autosomal recessive spinocerebellar ataxia 12 (1); developmental delay and seizures with or without movement abnormalities (2); microcephaly, growth deficiency, seizures, and brain malformations (1); complex cortical dysplasia with other brain malformations 15 (1); neurodevelopmental disorder with regression, abnormal movements, loss of speech, and seizures (1); intellectual developmental disorder with autistic features and language delay, with or without seizures (1); branched-chain keto acid dehydrogenase kinase deficiency (1); pyridoxamine 5'-phosphate oxidase deficiency (1); Kohlschutter-Tonz syndrome (1); KINSSHIP syndrome (1); visual epilepsy (175); status epilepticus (212); generalized epilepsy (279); focal epilepsy (244); NEURODEVELOPMENTAL DISORDER WITH MICROCEPHALY, SEIZURES, AND NEONATAL CHOLESTASIS (1); Neurodevelopmental Disorder with Seizures and Speech and Walking Impairment (1); Intellectual Developmental Disorder with Dysmorphic Facies, Seizures, and Distal Limb Anomalies (1); Neurodevelopmental Disorder with Microcephaly, Epilepsy, and Hypomyelination (1); Hyperglycinemia, Lactic Acidosis, and Seizures (1); Intellectual Developmental Disorder with Seizures and Language Delay (1); Neurodevelopmental Disorder with Seizures and Brain Abnormalities (1); Wittwer Syndrome (2); NEURODEVELOPMENTAL DISORDER WITH ABSENT LANGUAGE AND VARIABLE SEIZURES (1); Neurodevelopmental Disorder with Seizures and Nonepileptic Hyperkinetic Movements (1); NEURODEVELOPMENTAL DISORDER WITH NONSPECIFIC BRAIN ABNORMALITIES AND WITH OR WITHOUT SEIZURES (2); ONYCHODYSTROPHY, OSTEODYSTROPHY, IMPAIRED INTELLECTUAL DEVELOPMENT, AND SEIZURES SYNDROME (1); Stomatin-Deficient Cryohydrocytosis with Mental Retardation, Seizures, Cataracts, and Massive Hepatosplenomegaly (1); POIRIER-BIENVENU NEURODEVELOPMENTAL SYNDROME (2); Progressive Microcephaly with Seizures and Cerebral and Cerebellar Atrophy (1); HYPOMAGNESEMIA, SEIZURES, AND INTELLECTUAL DISABILITY (2); NEURODEVELOPMENTAL DISORDER WITH SEIZURES, SPASTICITY, AND COMPLETE OR PARTIAL AGENESIS OF THE CORPUS CALLOSUM (1); NEURODEVELOPMENTAL DISORDER WITH DYSTONIA AND SEIZURES (1); Myopathy, Epilepsy, and Progressive Cerebral Atrophy (1); NEURODEVELOPMENTAL DISORDER WITH HYPERKINETIC MOVEMENTS, SEIZURES, AND STRUCTURAL BRAIN ABNORMALITIES (1); Alcohol Withdrawal Seizures (6); Neurodevelopmental Disorder with Epilepsy, Cataracts, Feeding Difficulties, and Delayed Brain Myelination (1); neurodevelopmental disorder with hearing loss, seizures, and brain abnormalities (1)
